# PD181325

Organism: Homo sapiens
Source: Probes & Drugs

Targets (16):
- GABRA1 (gamma-aminobutyric acid type A receptor subunit alpha1): biochemical pActivity 7.35
- GABRA2 (gamma-aminobutyric acid type A receptor subunit alpha2): biochemical pActivity 7.35
- GABRA3 (gamma-aminobutyric acid type A receptor subunit alpha3): biochemical pActivity 7.35
- GABRA4 (gamma-aminobutyric acid type A receptor subunit alpha4): biochemical pActivity 7.35
- GABRA5 (gamma-aminobutyric acid type A receptor subunit alpha5): biochemical pActivity 6.0
- GABRA6 (gamma-aminobutyric acid type A receptor subunit alpha6): biochemical pActivity 7.35
- GABRB1 (gamma-aminobutyric acid type A receptor subunit beta1): biochemical pActivity 7.35
- GABRB2 (gamma-aminobutyric acid type A receptor subunit beta2): biochemical pActivity 7.35
- GABRB3 (gamma-aminobutyric acid type A receptor subunit beta3): biochemical pActivity 6.0
- GABRD (gamma-aminobutyric acid type A receptor subunit delta): biochemical pActivity 7.35
- GABRE (gamma-aminobutyric acid type A receptor subunit epsilon): biochemical pActivity 7.35
- GABRG1 (gamma-aminobutyric acid type A receptor subunit gamma1): biochemical pActivity 7.35
- GABRG2 (gamma-aminobutyric acid type A receptor subunit gamma2): biochemical pActivity 6.0
- GABRG3 (gamma-aminobutyric acid type A receptor subunit gamma3): biochemical pActivity 7.35
- GABRP (gamma-aminobutyric acid type A receptor subunit pi): biochemical pActivity 7.35
- GABRQ (gamma-aminobutyric acid type A receptor subunit theta): biochemical pActivity 7.35
